Organism: Schizosaccharomyces pombe
Source: Gene Ontology annotations
Aspect: cellular component
Evidence codes: IBA biological aspect of ancestor; IDA direct assay; IEA electronic annotation

Genes annotated directly (3):
- pmh1: part of, IDA PMID:15829570; IEA
- mcs2: part of, IDA PMID:15829570; IDA PMID:9857180; IEA; IBA
- mcs6: part of, IDA PMID:15829570; IDA PMID:9857180; IEA; IBA

GO term: transcription factor TFIIK complex
A transcription factor complex that forms part of the holo TFIIH complex. In Saccharomyces/human, TFIIK contains Ccl1p/Cyclin H, Tfb3p/MAT1 and Kin28p/CDK7.
Identifier: GO:0070985
Synonyms: TFIIK complex
Parent terms: is a RNA polymerase II transcription regulator complex; part of transcription factor TFIIH holo complex
